Organism: Homo sapiens
Source: Harmonizome dataset GO Biological Process Annotations
Set type: biological process
Association: gene-biological process associations from curated gene annotations
Measurement: association by literature curation

Genes (16):
ALOX15B, ATOH1, BMP4, CYP27B1, IL20, KDF1, MACROH2A1, MACROH2A2, MED1, NCOA3, NOTCH1, PRKCH, SFN, SFRP4, TRIM16, VDR

Gene set: positive regulation of epidermal cell differentiation
Any process that activates or increases the frequency, rate or extent of epidermal cell differentiation. (Gene Ontology, GO_0045606)
Link: http://amigo.geneontology.org/amigo/term/GO:0045606
